Organism: Homo sapiens
Source: DisGeNET, all sources
Class: Disease or Syndrome

Score below 0.1, mostly text-mined (7):
HLA-DQA1, HLA-DRB1, HLA-DQB1, B2M, IL10, TNF, RBM45

Disease: Tubulointerstitial nephritis and uveitis
UMLS: C1843273
